Organism: Mus musculus
Source: Mouse Genome Informatics, Mammalian Phenotype annotations of single-gene genotypes

Genes whose perturbation gives this phenotype (1):
- Chrd (chordin): Chrd<tm1Emdr>/Chrd<tm1Emdr> PMID:12810603

Phenotype: short zygomatic arch
decreased length of the bony arch that, in vertebrates, extends along the side or front of the skull beneath the eye socket and is formed by the temporal process of the zygomatic bone and the zygomatic process of the temporal bone
Identifier: MP:0030375
Synonyms: decreased zygomatic arch length; reduced zygomatic arch length; short malar arch; short zygoma; shortened zygomatic arch
Parent terms: is a abnormal zygomatic arch morphology; is a short facial bone
